Set: H3K4me1_G1E_mm9_2 (part 1 of 3)
Species: Mus musculus (genes given as human orthologs)
Database: Harmonizome dataset ENCODE Histone Modification Site Profiles
Set type: histone modification site profile
Association: gene-histone modification site profile associations by modification of histone near gene in cell line
Measurement: histone DNA-binding by ChIP-seq

Genes (6479):
PTPN22, DNAI1, MIR449C, BAK1, TTI2, HID1, C19orf81, DYNLT2, AP1G1, PPP1R27, MARCHF9, ARG2, HAVCR2, UBXN2B, CTNNB1, PLAUR, C1GALT1C1, NEK11, MFAP3L, WDSUB1, ALDH8A1, TNPO3, RSPO3, MMACHC, CCDC93,
KIF2C, C14orf93, HSD17B4, CIAO2B, GCG, SEMA4G, RBKS, PIGM, ACOT8, RHOD, MYRF, ZNF665, PRPS1, ALKBH5, ELP2, MOAP1, TXNRD3, NDE1, ILF3, CCER2, CIMAP1A, SMAD4, AKR7A2, HTR2A, NCAPG,
FOXK1, OR2AT4, KPNA4, RDM1, PARS2, ZBTB18, KAT2B, CASP6, RBM6, TMEM35B, STK16, PRSS44P, ZDHHC13, MCAM, LMNTD2, UPP1, MON1A, GHRL, BST2, HSD17B12, COMMD2, TBK1, CMSS1, GHITM, UBOX5,
RHBDD2, SELENOK, CD3G, TXNDC15, DBNDD2, TCAM1P, SPIN4, ASPM, LMAN1, APBA1, AKR1B10, MIR301B, CD164L2, ARGLU1, ANKRD37, SMG8, PLK3, NKX2-3, GSDMA, BCL7C, EOGT, MLLT10, GPD1, RPS24, SIN3A,
KANK3, PDCD2, UBAP1, CENPS, ASNS, KCNH4, CPEB2, G2E3, CIBAR2, GTF2A2, CCDC25, SSR3, IRGM, EXOC3, FRA10AC1, ME1, LRRC8A, SLC23A1, RAPGEF3, SLC40A1, LYST, TRUB1, GATA2, SELENOM, FAM13B,
OSCAR, COX6A1, ANK2, TMEM135, RPP30, H2AC8, MICU1, NOD1, F11R, CATSPERG, DDX25, SLC18A2, LCMT1, IARS2, GINS1, C1orf35, FUT2BP, PHRF1, MIR9-2, LDLRAD4, FCRLB, FASTKD5, IRAK4, SDHB, CLCF1,
ELP3, PRKRA, SGTB, ATP6V0E1, GFOD2, C10orf88, ATP11C, ZKSCAN4, ITGB3BP, BORCS6, BBOF1, SHISA4, FANK1, YEATS4, PCYOX1, IFNGR1, XYLT2, RAD52, VASN, MORN2, DBNDD1, HFE, TTC13, CCS, DCAF10,
FNBP1, ATP1B3, KLHL11, TMEM150B, UVSSA, ZMAT5, SMARCD1, GLS2, ZBTB45, ACAP2, CHN1, E4F1, DTX3L, CDH15, MIR718, HUS1B, ERMARD, GPBP1, HUS1, MED10, C19orf67, PLEKHF2, EPHX3, RBM12B, PTPN1,
KLHL10, AGBL5, TBL3, GIPC1, GMFG, VDAC3, H2AJ, PRKCI, SLC27A4, TNRC6B, COX14, ZFAND2A, PRKDC, VPS26A, HIBADH, NR3C2, RPA3, RILP, CD109, ACOX3, MYPOP, PADI6, MRPL39, LAMB2, ADAMTS1,
TADA2A, ENHO, PACS1, CNIH3, ID3, KMO, XKR8, TREM1, CMTM3, ZRSR2, RAD51C, LRCH3, ATG4A, SNX16, RAB22A, LTO1, CFAP52, CPA1, UBE2D2, GJC2, IQCB1, COXFA4, HCFC2, CALY, TRIM63,
TPRKB, BMI1, RAB2A, MISP, MRPS14, ARAP1, MBOAT2, NFKBIB, PLA2G1B, R3HCC1, IPMK, ZNF566, ZNF316, TNFSF10, NDUFB2, PSMD9, LARP4, EDF1, UBR4, HDAC8, SNORA70, CD3D, DTWD2, CPNE7, RFTN2,
GRIK4, MRO, DDX19A, MAT2B, ZNF786, SNORD22, AP1M2, FZD4, CCDC171, BCLAF1, KBTBD13, GPAM, MRPS22, CCT6B, PIK3CD, KLHL36, ZNF8, CCDC102A, SNRNP48, C18ORF21, FBXL20, SF1, TDP1, ZNF324, EXOC4,
FBXW5, ERI1, CEP131, SYNRG, TMEM237, NPDC1, WDR70, TEAD2, POC1B, FUT7, SF3A1, ORMDL3, TMEM210, ECSIT, ALMS1, ZNF35, BRICD5, MTMR10, NRM, TBC1D32, DDX23, MRPL34, PHF7, KMT5B, SNRNP27,
ILKAP, SCFD1, NKAP, PIGS, OGDHL, CEP55, LCORL, SNUPN, RNF135, TNNI2, TRIM23, CRHBP, ACP6, SOWAHC, FOXP3, GIPC3, ICMT, SCLY, BOLA1, SLC25A1, CRPPA, CDK19, SERINC4, RPL15, IKBKG,
PTAFR, NMRK2, SPART, CDC34, SPAG8, ARHGEF1, CFAP77, DTD1, TRIP6, SIKE1, NQO2, TNS1, ATXN7L2, PPT1, DCAF17, ELL2, C20orf96, AGRN, AIFM3, ATAD3A, GPN3, MEMO1, DGCR8, RSU1, EML5,
LIPT2, DUSP19, PCP2, VCPIP1, AGPAT2, B3GALT2, PSMB6, ZNF416, PPOX, FSCN3, APOA5, DPEP2, AKAP8L, PHF24, CDV3, CCDC61, NOD2, MRPL38, SCAF4, ZNF319, TMEM179B, TMEM35A, HABP4, RSPH4A, HERPUD2,
TRIB1, MDN1, DMWD, SIMC1, MED23, STAMBP, MTERF1, MSH4, FAM221A, WDR43, BUB3, SNN, GARIN5A, MAP3K2, DPH6, SIRAL2, TMEM198, MELK, NIT1, NAT2, FMNL1, CFAP300, AATF, B9D1, MRTFA,
MIGA1, FAM234A, NID2, RUVBL1, FRZB, ELOVL3, DDX28, SPMAP2, CFD, IMMP2L, SLC25A23, ANKH, MACROH2A1, GBP7, KLHL26, IRAK3, CDC42EP1, CDC25B, CLIC3, PLEC, ACP2, CARNMT1, MED7, RNF138, DBI,
CXorf65, TRIM5, HBE1, YTHDC1, GLIPR1, LGALS2, DARS1, ALG9, OSGEPL1, CYB5B, ASB1, SKIC3, PRKAB2, CUL1, NPR1, WDR33, DNAJB7, IQGAP2, DAO, FBXO28, PPP1R42, FBXO46, SRR, GNG5, STARD4,
ERCC4, INSL6, NUP133, BICDL2, CELF3, GLE1, DPY19L3, EIF4H, SRFBP1, RBBP5, AKAP11, TMEM242, STX12, RPS19, PALS2, POFUT3, BCAS2, TPMT, CCDC57, IL23A, GSG1L, MPHOSPH8, RHOQ, PSMC4, BRMS1,
ZBTB44, ADRA1A, GMNN, CARD19, HSPA8, C2orf42, TMEM165, EEF1B2, ACAD10, RAB10, HSDL2, RASAL1, GRHL1, NDUFB10, YPEL2, RPS19BP1, ANAPC16, NGDN, ATP8B3, FABP9, NMNAT3, HASPIN, POMT1, NFS1, TMEM270,
COPZ2, TPBGL, POLG2, COPB1, WNT6, PAK4, RBM43, TSPYL4, FDPS, SLC66A2, ESR2, AIMP1, COLEC11, PDLIM7, CFAP298, ITFG1, DHCR7, AP5Z1, NR1I3, CD36, H3C7, PBX4, SLC25A26, ZNF281, VTI1A,
BET1L, TNFAIP1, BMS1, NHEJ1, MRPL58, PPP1CB, WASHC3, LAMP1, COPS2, TUBG1, PYGM, ESCO2, WDR25, ABCG2, ARL10, LSR, TSEN2, POFUT4, PWWP2A, RNF146, LPXN, MGMT, SMARCB1, NXPE4, MAP4K2,
C8orf48, DMAC1, RTN4IP1, IL1RAP, SEPTIN7, TAX1BP1, NEK1, ATG16L2, SLC25A10, IRAK1, ABHD17C, GPR180, SLC35D1, SLC52A3, STK17B, BAG2, HEG1, ITGB5, POLR2G, FRG1, GGT6, SNRK, NOVA1, CD99L2, JADE2,
POC5, DIS3L2, WNT1, SPC25, ABRAXAS2, ARHGAP12, CCDC146, ZRANB2, ZNF507, PPM1F, TRIM37, PPP1R12A, PDIA6, SPINDOC, ABRAXAS1, ITCH, NUDCD3, PFDN2, PURB, FAM111A, OSCP1, PRDM15, SRD5A3, TMEM218, METTL1,
PARP9, TRAF6, UBE2N, UBE2V2, PFDN1, ATRN, ATXN2, AP3S2, PHOSPHO2, GPA33, SLC2A3, GINS4, CERS6, ELP6, PLVAP, ETS2, CALM1, POLL, CAPRIN1, RNF32, RBM12, SPN, LMAN2L, KLHL2, NFATC1,
RORB, TNPO1, CARD6, TDG, OR51B6, SMARCE1, METTL9, UBA2, LOC100652824, ACOT9, TMX2, TSPOAP1, ARL13B, GALK2, TNNT1, IMPACT, ENKD1, DNAAF9, C1orf52, DENND5A, WDFY1, KIF23, PHLDA1, TNRC6C, SUB1,
DNAJC21, GTF2E1, SOS2, GK5, GLI1, ARPC5L, USP37, EPS8L2, PPP6R2, SEC61A2, GGTA1P, CUL3, NEIL2, NR2E1, LRRC46, NPHP1, NDUFA12, VEZF1, ZMYM6, HILPDA, RNF111, RFXAP, SLC1A7, DHRS3, EXD1,
RAB26, AP3B1, ZNF253, CD300LG, RNASEK, TOMM40L, SLC27A1, SEC14L5, SNORD43, JOSD1, RALGAPB, GIGYF2, PCDHGC5, P2RY1, ZNF511, SELENOV, MKRN2, ANXA6, PRODH, GGCT, SLC35F6, ZCCHC9, BCAP29, SAP130, FGF10,
LILRB3, IBTK, COG1, DNPH1, BBS12, ADCY9, TUG1, ATF3, ADH5, ZNF729, SPAG6, DOK7, TMEM167B, XAB2, PUSL1, FRMD6, EZH1, THAP4, HOXC12, MMP24, URB2, ANKRD40, PAPSS1, NOC3L, EEFSEC,
ACLY, EAPP, HVCN1, HYCC1, ANAPC5, PPP1R36, INTS3, LMO2, TULP3, NUCB1, DRC2, NPTN, TUBB2B, COL28A1, FES, NKPD1, KREMEN2, HEATR1, NLGN2, ARHGEF9, CASP8AP2, CAND2, MUC13, MRPS30, TEKT2,
HSPA1B, RIMOC1, BTG4, MMP27, UMPS, ZNF519, ALKBH6, NEURL2, PCNX4, GLTP, PPP1R11, TMEM151A, UTP6, TRPM2, KLF2, CIROZ, PSMB10, NDUFC1, MAB21L2, ZNF483, XRCC4, DERA, ZNF443, HDDC2, SAT1,
MARK4, AAMDC, CSTF2, YPEL1, ESCO1, MIR192, SLC30A7, CDC16, NELFCD, CEP295, TIGD4, CD247, UPRT, TRPM4, ATN1, ZNF444, SERINC3, MIR190B, RAP1B, UTP20, SYNGR3, TENT4B, AP1S3, GPR151, POLDIP3,
MAPK1, TMEM154, COPB2, YIPF4, ANXA4, VWA5A, LZTR1, TOPORS, C4orf46, PAFAH1B1, F2, TXNDC11, SLC35F5, TBC1D1, UBXN8, KCNH6, DNAJC13, USP34, STAP1, ERBB2, CCDC191, FYRD1, GPR162, PGM2L1, C3orf18,
CSF3, FDX1, MCAT, C5orf15, RPA1, SNORA16A, SLC67A2, THOC2, YAE1, MSMP, RBAK, HDAC2, ANKRD11, SNORD47, NT5C3A, TMED9, PHETA1, CUL2, ARFGEF1, APRT, ABCA3, NUP98, PES1, NUDT16, DPY30,
TRRAP, FERMT2, C22orf23, YWHAG, ZNF395, DBR1, PLLP, ARHGAP35, RPL10A, FAM156A, RPPH1, CABP2, MRPL35, KIAA0513, CASP7, APBB1, BICD1, CHRNB2, PHTF1, PM20D1, MIRLET7I, USP36, APOC3, STRADB, TBXA2R,
MIR16-2, SSR2, BTN2A2, ANKMY2, RPS17, WDR93, HACD1, TAF10, UQCC6, ELL3, MRPL2, UBE2Q2, FMOD, SIDT2, ST18, CRABP2, CILK1, CDK5RAP1, BAMBI, RPUSD3, MED12, PCGF2, TSLIG3C, TOR3A, SUN2,
RAB11FIP2, IL17B, CYB5R3, VPS72, C1orf159, NUPR2, TMEM170A, DGCR6, MTTP, COMMD4, CENPC, INTS6L, FCGR1A, DPEP3, KHDC4, MFN2, SELPLG, NUCB2, SIGLEC1, C1orf53, EIF2S2, DLX1, RAB34, LMBR1, ADAM21,
ELP1, EIF3M, SOCS2, BMAL1, SAV1, LNX1, CXCL16, BUB1, CCDC124, RNPEPL1, SNX11, HAUS6, IRF2, PNMT, PGAP2, LOC100129924, SLC38A8, POLD1, PELO, CD55, C3AR1, ARMH1, GDF3, ATP6V1G1, SPICE1,
GLB1L, ECSCR, ATRNL1, POLR3A, TRIM39, ZNF280B, B4GALT5, TMEM243, THY1, SPTSSA, UBXN4, ACADL, ZZZ3, TSR1, HDAC1, XIRP1, DRG2, HAUS3, SIVA1, COA4, XXYLT1, RBM15, RABAC1, ZNF740, PFKFB4,
KIF9, COLQ, RNASE1, RXFP4, EFCAB7, LAT2, ZNF175, PNPLA7, SNORD73A, CYB561D2, CFAP73, TMEM100, DESI2, PTEN, ZNRD2, RASGEF1A, UBQLN1, ABHD17B, ATG10, RRAS, SSBP1, RPS20, NDUFA10, CCDC43, TMEM42,
CENPE, KREMEN1, ODR4, CDC42EP5, ZG16, ARHGAP17, NQO1, ZC3HC1, KICS2, ARHGAP9, OMA1, WDR74, MED9, MON1B, PRAF2, HSBP1, GGN, ZNF410, SPATA45, TMEM134, LTB, THUMPD1, MRPL15, EBP, SYNCRIP,
ADGRV1, CA13, CYFIP1, MED13, SBF1, OLA1, RNF13, MAPDA, RAB11FIP3, PTPRE, AKTIP, IFIT2, OSBPL9, PLGRKT, CLK4, PEAK1, YLPM1, GLRX3, CPTP, PA2G4, BNIP3L, DPY19L4, CIART, SCARNA10, SYAP1,
KCNIP1, EPHX2, ABCC4, ATF7IP, ARFIP1, WNK4, ANAPC7, NT5DC1, SLC9A8, ERICH4, KLHL24, ZNF426, ZBTB37, SNX27, LHFPL6, SERINC5, PSMD2, DENND10, PAPSS2, FBXO4, ROPN1L, RAD18, RIOX1, NSD1, MED28,
ZNF3, FAM221B, ECT2, USF3, SDF2L1, JMJD7, FOXP4, RBP2, ZFP28, ING5, GORASP2, CD163L1, PROSER2, NECAB3, CBY1, REL, CRKL, DENND6A, TCN2, TANC2, SCARNA2, TM4SF19, GTF3C2, CEP192, HOXC11,
FGFR1, LCA5, SLC39A6, PDE6D, MYSM1, ASTE1, EVI5L, HROB, CIZ1, SUPT3H, MRPL28, OR6S1, HECA, BAG3, ZCCHC3, RAB1B, KHDC1L, ZKSCAN8, CTNNA3, LNPK, SCFD2, C11orf97, SH3GLB1, RFK, CFAP410,
IPO8, CDIP1, MSH3, LOC100130705, PDE7A, PABPN1, NDUFAF1, SEPTIN10, UBE2Z, KIF18B, NSUN6, GTPBP10, PPP4R1, DHFR, RNF157, OGG1, CENPM, SEMA3F, ADAM2, SCT, ESD, UQCC3, ZNF282, RABL2A, GAB3,
NKAIN1, SNORD88C, IL18BP, ALKBH8, HSPA2, EXOC3L1, PTDSS1, ATG5, ZNF32, INO80C, NEK5, ZNF512, ADORA2B, VAMP4, RPGRIP1L, RTCA, ZNF14, ATP6V0A1, C1D, RAC3, CTSO, TPD52L2, PLD4, GSTZ1, FEM1A,
MYG1, ZBTB8B, PLEKHO1, MMD, MS4A2, PAX9, ZNF362, VIRMA, SERPINE1, DDHD1, QTRT2, COX11, NACAD, ANO8, ALDOC, TMEM160, SRGN, MARS2, TASL, NDUFA9, PKD1L2, PPP1R14D, XKRX, APOC4, STK25,
FCHSD2, MCIDAS, CKS2, TXNIP, CRYL1, KCNK13, API5, ETAA1, ADPRHL1, ESAM, AMMECR1L, FAR1, YIPF1, ARIH2, VPS37A, GGCX, MRPL16, ZNF638, NLRP10, ANO3, ERGIC1, EIF2AK3, SRSF7, MARCKS, SAP30L,
H3C6, SPTBN1, ARB2A, MAFF, NUP37, ZFP69, COX18, CELF6, ZC3H12A, METAP2, DCTN4, CDK20, PRKACB, MAST2, OGDH, MBD4, SNORD49B, ATP5F1E, ZFTA, STEAP1, ALDOA, CFAP210, RAB4B, F3, CYSRT1,
RASSF2, UQCRC2, TMEM67, PLPP2, RNF128, PSME4, STARD6, QSER1, SPTLC2, BCORL1, TEX2, USP28, MCUR1, GADD45A, PITPNM1, SNRPB2, MTDH, ALKBH3, TNNI3, SHQ1, ZBTB46, WDR45B, LAS1L, TAF9B, SRSF10,
SS18, DYNLT1, PDCL3, PTTG1, CNOT8, GOLGA3, TESK1, SLC10A5, SFN, SNF8, VPS35L, COL14A1, SLC11A1, TEX30, TUBGCP4, ZSCAN21, SLC35G1, LMAN1L, RBM26, RAP2C, MICU3, ALPK3, RAPGEF6, TRIT1, ZNF93,
CAMK2N1, AS3MT, MAFA, BPHL, SPAG5, GRIN1, DLK2, H3C10, DCAF15, MORF4L1, MDH1B, ATP5PD, LSMEM1, SEPTIN11, CAB39L, PWP1, P3H1, THOC7, PRKRIP1, PPAN, SFT2D3, PJA2, POLR2F, BCL2L2, MEIOB,
STX17, MIR423, CFP, NOL6, LRR1, CDKL2, MIB1, RNASEH2A, MIR130B, CA5A, ATE1, MPZ, RIF1, MALSU1, ROMO1, OSGIN2, ZSWIM4, ITIH1, ZNF784, SPATA1, UBIAD1, HBP1, ALDH3B1, PATL1, DNAH11,
UGT1A5, CST3, SUDS3, GCK, CHMP2B, STPG1, PTAR1, TMEM141, WDR5, VPS33A, TERF1, AMER1, SCAF11, GTF3A, TOGARAM1, RHD, HSPA9, NPM3, MYZAP, GNPDA2, TCIRG1, PPP6R1, SNORD37, TSNAXIP1, ATP6V0A2,
CHCHD3, CHRNA5, TAFAZZIN, SYNJ1, KRR1, TRIP4, SLC5A2, NDUFAF6, TTLL5, SPRYD3, MIR324, FASTK, MDH1, AHSA2P, MTHFSD, DPH2, SHC4, SLC25A16, WDR47, NANOS1, TYW5, EHMT2, ABHD15, FRMD5, MGA,
SMPD2, C12orf43, L3MBTL2, GNAT3, RWDD1, TSPYL3, KCNC3, PLB1, ZFYVE16, GBGT1, TYRO3, MDC1, MIR212, B3GNT2, C1QTNF6, ZNRF3, PLA2G10, B4GALNT2, WFIKKN2, LARP1, MAIP1, HEMK2, WDR91, GPATCH3, ITGB1BP1,
GSTO1, EMP3, H2BC26, PGGT1B, GSTT1, MGRN1, PPFIA4, NKIRAS1, BCL7B, PRCC, PIM2, RLIM, HAP1, AFG2B, GET1, DNTTIP1, METTL8, SLC25A53, ITGAV, FAM50A, KDM2A, GTSF1L, MTCH2, SNORA74A, RBMX,
AMIGO3, HMGN2, KLC4, GDI2, POLR1B, C2CD3, MIR22, SEMA6B, MTF2, SYT11, CCND1, GBX1, ETV3, FBXO43, NDUFV1, MED6, CALU, FN1, MDP1, TTC17, TMEM106A, ARPC1A, SGO1, STX1B, PFN3,
FOXD2, KLC2, NOTCH3, EIF4A3, RIPK3, NNT, PNPLA8, ERAS, LY75, PSMC1, INPP4A, NSUN4, OSBPL1A, MEIS3, TFAM, LDLRAD3, PHPT1, CABYR, SARS2, TCP11L1, HSPB6, PSMB1, GRK2, PPEF2, HMOX2,
KCND1, DSCC1, MRPL55, CDK4, PXK, AGO3, RBM19, ZNF597, WASF2, MCCC1, ZNHIT6, CWF19L2, HEATR6, ZMPSTE24, TASP1, GSDME, EIF2B3, RNF40, ZFP82, ARL6IP4, BBX, ZNF560, RAD54B, SKAP2, AMACR,
SLC71A2, PDHA1, INPP5K, ZNF267, ZNF326, XBP1, UGDH, HECTD3, STAU2, RUSC2, RALGAPA1, ELOC, LMBRD1, GAREM1, ADSS1, SS18L2, FAM8A1, POLD3, SRP14, REXO2, TNRC18, CSDE1, ECHDC3, ZNF787, MYDGF,
EIF4EBP1, INTS11, CASKIN2, C2CD5, ARFGAP3, BTBD8, IFT81, GPR183, KIAA1549, ZMAT2, CTSD, EFNB2, TMEM161B, HAUS4, CYTH4, ZNF12, TTC8, TOR2A, EFR3A, RNASE12, CNP, PCOLCE, DMTN, HIC1, GMDS,
GCHFR, SAYSD1, FBL, MSRB1, CCDC71L, METTL5, ZNF385A, MPG, TMEM170B, PEX2, CWC25, NAA30, C3orf38, ITPRIP, TMEM82, CDC7, PKMYT1, ZMYM3, PHF8, SNX19, TRIM6-TRIM34, WNT2, TPCN2, KCNK6, TEF,
UPF2, IKBIP, CCDC62, IKBKE, TRIM27, ZSCAN26, TPPP3, LRGUK, RASD1, HTT, ORC2, FNDC10, KIAA0825, SLU7, GSTA4, EFHD1, MCM10, MYO1A, PPIG, VIM, SPTBN4, SHANK1, TCTN1, H4C11, UIMC1,
CSTL1, SKP1, B3GALNT2, TIMM44, ZNF579, ZBTB32, CEP126, EPS8L1, AHCYL1, DTWD1, QDPR, CCDC112, TC2N, CEP72, KANK2, PPP3R1, NUP107, DHDH, MRPL22, C6orf62, MRPS35, INHBE, RRAGA, IL18R1, GHDC,
EID2, CCDC80, POLDIP2, ALDH1L2, PIGP, MNAT1, PAQR8, ATP13A3, MIR499A, ISG20L2, GOLGA4, AGPAT1, CLK3, DHX35, PHLDA2, SEMA4C, RPS12, ZNF768, DHX33, WIPI1, MIR532, TRIM35, XPNPEP2, ACAA1, RAD9A,
MCMDC2, CDKL5, CHEK1, LSM6, ATL2, KMT2B, TOMM70, COQ4, C1orf198, CTR9, BICD2, LRP1, FADS1, CATSPER1, RDH14, CSE1L, TAS1R1, TYW2, PURG, FOS, ITPKA, SNAPC5, PISD, ASB3, SNX2,
SUGT1, NR6A1, SPECC1L, HMCN1, PAQR4, PARP11, CLPX, NKIRAS2, IRAK1BP1, NCOA3, TLE4, NEIL1, ZNF398, VPS50, H2BC17, TMED8, POU2F1, ADAMTS4, NRAS, GOT1, ING4, SPRED1, GNPNAT1, SLC33A1, RIC8A,
SNORD35A, ADPRS, NPM1, TPSB2, FLYWCH1, TOMM20, PLEKHB1, ZMYM2, HNRNPR, HGSNAT, MORN4, TP53I13, BBS9, NKAPL, MLLT3, TMEM223, WNT3A, NAMPT, TREML1, NMT2, MCCC2, IPPK, NOL9, TMEM106C, GRPEL1,
RNF214, FEZ2, MORC3, SACK1G, SPI1, CAB39, GTF3C6, PTOV1, SLC6A9, MAN1A2, ZNHIT2, MIR33A, PRAMEF8, ASPSCR1, LMO4, RCE1, BSCL2, ADAT2, ARPC5, ADSS2, HAS2, IDH3A, RPS3, TSPAN12, KIF13B,
S100A1, SNRPA1, MYBL2, MAGOH, FAM110A, PRMT6, ANKRD13C, HECTD2, SMPD1, UBN2, CCDC116, MRPS33, SPRYD4, IFT88, DMAC2L, MCU, HLTF, EDRF1, PDP1, ZC3H15, MOK, ASF1A, MEF2A, SHISA5, SRCIN1,
PIGN, OAS2, NFATC4, KLHDC3, LBX2, WRAP53, H2AC20, KANSL1L, SPAG4, RFT1, LSM11, PACRGL, ASB7, HOXC10, MMS22L, C2CD2L, PDCD1, ARHGDIG, NUDT9, PAPOLG, ADCK5, EAF2, SCIMP, PXMP4, TEKT5,
ITSN2, GPATCH2, ERCC8, SNORD7, TTC16, RPS11, CTDP1, COPG2, PDE4A, PROS1, ECD, PIK3CG, SELENOI, LPIN2, NFKBIE, TICRR, PCMTD1, PYGO2, SLC35A5, GLOD5, RASSF3, SETMAR, HCLS1, MPP7, ORC5,
MIEN1, LAMTOR5, G6PC3, KPNA6, USP29, CPLANE1, LGALS3BP, MIR760, GNG8, ZNF706, DCP1A, SMIM20, APC, SGCA, ZBTB41, PPT2, CHMP6, RDH12, ATG3, CEP152, DENND1C, DCP2, MIR150, SCGB3A1, EXTL2,
ASB16, NDUFS1, ZNF436, GPR153, CLDN25, NR1H2, CMPK1, PLEKHA8, PACSIN1, MPC1, NUP42, RRP15, ALDH3A2, TOLLIP, MAPK8, RHOT1, OR4E2, VEZT, H4C2, PEBP1, FBXL15, EBPL, AIP, AMT, ASAH1,
ASRGL1, SLC35A2, NAALADL1, FBLIM1, EID2B, MTFR1, STAT6, TXNL4A, GPX5, BRPF3, CHEK2, MRPL47, CRLF2, SQOR, FKTN, FAF2, DNAJC22, PLEKHB2, TXLNG, TSHZ1, LHX2, FAM78A, CFAP100, PDK3, NR2C1,
HADH, FBXO10, RGS14, CCSER2, CDC5L, PIAS1, BTD, UBE2C, APPL1, HTATIP2, ACRBP, NUBPL, CYTH1, FPGT, GID8, ANKRD61, SNORA44, CAMK1D, DDOST, MED17, XKR6, XRN1, MIR210, ZMYND11, SLC25A20,
RARS1, TRIP13, ARPP19, RCC1L, CAPRIN2, KCNQ1OT1, MKKS, NTAQ1, SNORA7A, SCARB1, APOBEC2, AXIN1, LYRM1, ABTB2, SCYL1, GAL3ST2, P4HA1, UHRF2, LRCH4, PIF1, ARRDC1, ALG3, TFCP2L1, CNOT6L, NIBAN3,
TNIP1, RIN1, SOD1, HPCA, GPCPD1, DECR1, ARHGEF4, SLC51A, TTLL11, SEC14L2, THOC6, LLPH, PRXL2C, TBP, NCKAP1, CCDC136, ELP4, NADSYN1, CASQ1, MRPS10, MSANTD2, MORC2, CDT1, NFXL1, ALG14,
SLC30A3, SNRPD2, JPH2, EFEMP2, ANKRD42, GTF2F2, NPC1, NCDN, CXCL9, MAP2K2, TIRAP, DNLZ, ZDHHC20, COL5A3, GGT7, DNAJB14, CAPN11, BCL2L1, TSC2, PAPOLA, GEMIN7, HDAC4, SLC2A6, MTERF2, SPCS3,
SFR1, ZFP64, PPM1J, OOSP2, HMBS, ARRDC3, INAFM1, ARL5A, ERO1B, IFT54, ATXN7, SCD, TMEM126B, RAG1, TFDP2, C19orf38, SLF1, PLXNB2, ERI3, NMNAT1, XPO6, CCDC88A, BCL10, RANBP10, CDC25C,
BCL9, FBXL5, LIG4, ARSK, TFE3, ZFP3, FOSL2, MANBA, KIF7, PRDM9, ERCC6, UNC93B1, LRRC26, EIF3E, DUSP12, ERCC6L, KIF21B, DIMT1, MXD3, GPD1L, SLC9A2, DDN, CA3, SAXO2, POLE2,
ZNF292, DCP1B, SLK, HSPA13, MANBAL, SLC8A2, ARHGAP33, PTK7, DEXI, ZNF341, ERCC2, RFC2, SLC66A3, ABHD10, UROD, CEP120, NUDT14, ZNF180, ACADS, NKX6-3, MRPS12, DNAJC1, CCR2, EMC10, PHLDA3,
GPRASP1, TATDN3, RASSF7, SPTLC1, H2BC8, CASP8, SAP30BP, TYW3, SENP1, CDS2, YIF1B, TBCB, CHRM5, CEP68, ABHD3, SHPK, IFIH1, PRPF19, MRPL10, BRD9, SCAI, KLHL12, TUBD1, ZMYM4, SNORD52
